AKNA (AT-hook transcription factor)
Homo sapiens, ChEA3 tissue library, heart

Content: genes co-expressed with the factor in samples of this tissue

Co-expressed genes (300):
RAB3IP, ATG10, LARP7P3, ALOXE3, CACNA1I, C1GALT1P1, RP13-582O9.6, RP11-466J24.1, ICAM5, RP11-506B6.5, U66059.29, C10orf90, CYTIP, PRSS22, SH3PXD2B, GOLGA6C, AGBL4, TPTE, ATXN3L, SLC25A18P1, BEND4, TNPO1P1, MUC4, TMEM232, AL354828.1,
APOBR, AMD1P4, SLC9B2, OPN4, ADH1A, ZNF575, DMWD, CDK20, PRSS2, VNN3P, HERC2P4, PRSS59P, ZNF671, RP5-1000K24.2, PRSS3, RABL2A, NEK4, IGSF9, PSMD10P3, DNASE1, AC008072.1, HABP2, REXO1L6P, ZNF620, AP3M1,
ACSM2B, TTC6, RP9P, SLC67A2, IGHG1, ACSM2A, HPN, ADPRS, AC110926.4, PBLD, GINS4, DSC3, SLC38A6, SESN3, FERRY3, CCDC144NL, MOB4, DYNC1LI1, CAPN10, RAG2, TSLIG3C, ZNF366, ARMC10, NEU3, MYO16,
ANKRD13D, GOLGA6L4, TAP2, TEX9, ZNF738, KBTBD11, ZCCHC3, ARFRP1, TG, KLHL6, DIP2C-AS1, HOXC6, PPIAP25, RP11-5P22.1, AFF3, STAB2, FAF1, TUFT1, SORL1, RILPL2, TMEM231, ZNF831, CFAP97, METTL22, CLN3,
AFAP1L2, MTMR3, WFDC1, ZBTB46, TBCK, ARHGEF18, PCGF1, ZNF875, GABBR2, MTERF4, KLHL8, PARP2, SLC9A8, PLCB2, TGFB3, MTF1, CCNO, RAP1B, TFCP2, SNAPC1, CYP3A5, AK9, FYRD1, LGI4, SLC27A2,
CDK10, ALG1L1P, POU2F2, TUT1, RSPH6A, ERLIN2, HEBP2, C2CD5, CLCC1, CYP17A1, AC087499.5, TMUB2, RP11-566K19.9, DTNA, PKD1, RAF1, UBXN1, TLR5, TMEM101, RASEF, HPS5, DIO2, BUD23, SCARA3, MTCL1,
GTF2E2, SPG21, FHOD1, TTC23, GPRASP1, INTS7, KRT8P46, RPGR, SEMA7A, WDR72, TOR4A, PKD1P6, DNAJC1, SALL4P5, ZMIZ2, RIC3, AFG3L2P1, PPIAP7, RP11-76E16.2, OR2Z1, TATDN2P1, CTD-2086L14.1, RAD51AP1P1, RP11-434D2.9, CLEC16A,
MUCL3, CHST14, TMEM156, POU6F2, MUC6, PRPF3, CDC50B, NOX5, PRPH, UVRAG, TM4SF4, STK11, MYO1H, HSPA7, C1QTNF7, DEFA1, EDC4, ERCC6, CNGB1, FBXO48, XAF1, IL17RB, LRRTM4, EFCAB12, TRAPPC4,
GTPBP1, MUTYH, PIGL, PSKH1, MRPS5, SEC14L2, SACK1F, ST8SIA5, STK31, TICRR, FAM174C, DIP2A, RTEL1-TNFRSF6B, NADSYN1, LRRC8C, SMG1P7, MAP3K13, IDH3B, HDHD3, MRPS7, CLC, SNUPN, MPPED2, FKBP1A, KEAP1,
HBB, SMARCAL1, MARCHF4, OTUD7B, ZNF24, AKR1C1, HSBP1, GRID2, RP11-1212A22.4, FAM20A, ITGA4, TTPAL, AGPAT3, ATAD3B, CLDN11, FOXA2, ASNS, ALOX12, DMKN, AKIRIN2, DBT, REEP1, MGST1, WDR3, MYO10,
RIPK1, HNRNPUL2-BSCL2, VPS53, TVP23B, HLF, MGAM, NSD1, PKHD1L1, RP11-505K9.4, SUPT16H, ST13P13, HNRNPA3P4, LAMTOR5P1, RP11-1109M24.7, RP3-369A17.6, OOSP1, ADGRE3, MICALL1, NBPF2P, PLEK, ADGRE1, CD300A, ALOX15, RP11-231P20.2, GLI1,
SIGLEC10, NFAM1, HPSE, IKZF1, FCGRT, C9orf40, RAB27A, FCGR2A, PTENP1, PFKFB4, ZNF280D, PTCH1, IL16, RSL24D1, PRICKLE3, ARPC5, PANK2, RPL23AP75, KRT8P21, VN1R64P, OR2T34, GPR32, KRT8P34, HDGFL1, MUCL1
